# positive regulation of fatty acid oxidation

Organism: Homo sapiens
Source: miEAA, miRPathDB GO Biological process mature

microRNAs (4):
hsa-miR-126-3p, hsa-miR-130a-3p, hsa-miR-130b-3p, hsa-miR-33a-5p
